Organism: Homo sapiens
Source: ChEA3 tissue library, adipose
Content: genes co-expressed with the factor in samples of this tissue

Co-expressed genes (300):
MSL2, RSBN1, MAGI3, SP3, NONOP2, PURB, VEZF1, DDX3X, TENT4B, DHX15, MBNL1, UBE2D3, ARFGEF1, DYRK1A, QKI, AEBP2, EMSY, ZNF207, TOMM20P2, TRIP12, SON, SYNCRIP, RELCH, CPEB4, SPAG9,
SMAD4, ZNF148, ZBTB18, MAP2K4, MBNL2, DDX5, SRSF1, FASLG, VPS54, CTD-2179L22.1, RC3H2, ELF2, BRCA1, BCAS2P2, KDM6A, PUM1, SGMS1, CTNNB1, HNRNPK, RPL7P14, CDK13, HNRNPA3, PHF20L1, MEX3C, DDX6,
ZNF800, PTBP3, MEF2A, RP11-775J23.2, RP11-603K19.1, RP11-382J24.2, C1GALT1P1, TPP2, CPEB3, ZSWIM6, EIF4G2, PUM2, RPL7L1P12, SLC6A14, CNOT6, SUMO4, RAPGEF6, BCL11A, GBP6, PNPT1P1, RYKP1, THAP12P9, LARP4P, AL138479.3, MED13,
VDAC2P2, AC013264.1, DNAH12, SRSF10, VAPA, RPL7P57, PTPN2P2, RP11-177C12.4, CTD-2623N2.3, RP11-161H23.10, MAPK8, EED, NPM1P8, FLT1P1, PRDM9, AC016831.6, CELF1, RP11-674I16.1, RP11-1012A1.7, RP11-241J12.3, TUBB4BP2, PON1, RP11-253I19.4, RP11-288H12.3, SUMO1P1,
HSP90B2P, HNRNPA3P15, PPP4R3A, SETP6, BRAF, MUC15, RP11-956A19.1, RP1-28C20.1, AC073109.2, ELL2P1, NSG1, CYCSP52, NACA4P, SEC14L3, CDC42P5, RP11-447H19.1, RP6-218J18.2, RP11-512F24.1, PSMD8P1, HNRNPH1P3, RP11-288C17.1, RP11-804H8.5, CDV3P1, KLF7P1, RP11-482L11.1,
RP4-580O19.2, CNN2P10, HMGB1P12, RP11-481K9.4, IRX4, RAP1BP1, UBBP1, HSP90AB6P, CDK17, RP11-759L5.2, RP11-615I2.3, RP5-836E8.1, PSMC1P3, RAP1AP, MAPRE1P1, RPL7P11, RP11-334L9.1, UBBP4, RP11-416L21.2, PHF2P2, ST13P18, YWHAQP7, RP11-166J22.1, SEPTIN7P8, KRT8P33,
DAZAP2P1, KB-1205A7.1, RP11-369G6.2, BRAFP1, TUBAP2, RP11-77I22.4, CTD-2501O3.2, AC091654.7, RP11-641C17.1, AC083862.6, AC125238.2, RPS23P7, CTD-2102P23.1, RP11-1084J3.1, RP11-384B12.2, SEC14L4, SEC14L1P1, FCF1P6, SFTA3, RP11-795H16.2, PPP1R2P6, YWHAEP5, TIAM2, PFN1P11, RPL21P6,
KRT18P43, CTB-85P21.1, RP11-452K20.1, HLA-DRB8, PRKAR1AP1, PDIA3P1, NKX2-1, RP11-367J7.4, CCT5P2, CALM2P3, RP11-267N12.2, GNAI2P1, RPL10L, CTC-448F2.3, HSPD1P7, CFL1P4, CTNNA1P1, RP11-815J4.5, EEF1A1P27, AC017081.2, HNRNPA1P64, PLCB4, EIF4A1P6, HNRNPKP1, RPS19P1,
SBF1P1, RP4-775C13.1, RP4-682C21.2, ARL6IP1P1, DDX6P1, RP11-385M4.2, BTF3L4P3, RP11-490K7.1, RP11-305L7.5, HMGN2P40, TUBB1P1, SAR1AP1, HSP90AA5P, RP1-3E10.2, RP11-343B5.1, VTI1BP3, RAB6C, ARL2BPP2, XIAP, AC078899.1, HNRNPA1L2, PSMC1P11, SLC34A2, RP13-75G22.1, RPSAP31,
CCT5P1, RP1-22N22.1, EIF5P1, RP11-129H15.4, HNRNPA3P2, ACTBL2, RBM39, KPNA4, PKP4P1, CTD-2122P11.1, PTBP1P, SHC1P1, RP1-182O16.1, PTP4A1P2, PGAM1P2, DNAJA1P3, ACTG1P21, RPL18P13, MYL6P2, RP11-697N18.1, HNRNPA1P56, RPS3AP22, BZW1P1, RPL10P1, RP11-28P17.3,
HNRNPA1P18, RP1-241P17.4, SNX6P1, KRT8P24, RP4-803A2.1, RP3-406A7.3, RP11-147K6.2, RP5-972B16.2, PSMA6P1, RP11-329A14.2, RP11-296A18.5, DNAJA1P5, AC004854.5, RP11-252I13.1, ATP6V1E1P1, RP11-272G22.2, TUBB8P6, RP11-265B8.5, MYL6P5, AC009502.1, RP11-126D17.1, RPS4XP19, EEF1A1P15, CBX3P5, RP3-406A7.1,
SLC25A5P5, RP11-215P8.1, HNRNPKP3, RP11-829H16.2, RPS4XP10, OLA1P1, BRD7P5, RP11-574M7.2, TUBB8P9, NPM1P43, PRPF38AP1, CCT4P1, RP11-104D3.2, ENTR1P2, EIF1P4, HNRNPH1P2, RP11-328C8.2, TBPL2, HNRNPCP10, RP11-85G20.2, RP11-77P16.1, H3P38, RPS15AP9, ACTG1P9, SP3P

Transcription factor: SP4 (Sp4 transcription factor)
